Organism: Homo sapiens
Source: Harmonizome dataset TargetScan Predicted Conserved microRNA Targets
Set type: microRNA
Association: target gene-microRNA associations predicted using conserved miRNA seed sequences
Measurement: association by computational motif search

Genes (399):
STRADB, ACTG1, GPATCH8, JPH3, ATF6, ABCA1, NOTUM, ITCH, TUBG1, ROCK1, PI4KA, SERPINE1, AGO4, AQP11, UBALD2, MED12, TBL1XR1, POGK, ABL2, PKN2, TBC1D10B, TPRN, ACACA, P3H4, SPATA19,
ERLIN1, ARHGEF5, REEP2, COL5A3, RIT1, ATP1A2, TERF2, NAA15, ARF5, ZBTB8A, TENM2, TSPOAP1, NBL1, ADGRA2, TIGD5, MICOS10-NBL1, SLC45A3, KDM4A, HSPA12A, NCEH1, ATG4D, CLCN3, TRIM71, IPO7, TRIM2,
KIT, ULK3, ATG14, GLIS2, CDK14, TSPAN18, UHMK1, CAP1, WBP11, MITF, PHF20, CHST7, CNOT6, PDE7A, WASL, PHACTR2, ATP2B4, CRIM1, NLK, ZNF618, CECR2, CDH2, KMT2E, ZNRF1, FOXO4,
FIGN, MDGA2, PREX1, VGLL3, HHIP, KLHL12, CCNK, NEURL1B, ZNF740, CEP63, CHRNB2, SNAPIN, NLE1, CBX3, FBXW11, NAP1L1, SLC2A1, ZNF462, DEDD2, ZC3H10, AREL1, PHC2, CHD7, SMG6, RNF213,
NAB1, SFXN5, RABGAP1, CHP1, PGAP4, ABHD13, BSN, LSM14A, CSNK1D, ACVR2B, NUMA1, MTMR9, PPP1R3D, RTN4, FBXO28, RALGAPA1, SPIN1, MARCHF3, ZNF704, EPS15, TNRC6B, TP53, GPCPD1, TAF5L, EXOC8,
CACNB2, DYNC2LI1, PHIP, ARHGAP21, SH3TC2, OSR1, NUDT4, CEP85L, NAV1, SOS2, TGFB2, RCC2, SOX6, HDLBP, HDGF, MACIR, PAQR9, ABCC1, CHIC1, NUP58, EML1, NUS1, ARHGAP12, RXRB, UBTF,
RC3H1, PCYOX1, EYA3, NDST1, DCAF7, TRAF4, NINL, ANKRD52, CEP350, RBM24, PODXL, DUSP8, VPS26A, GPR180, MIER3, BECN1, PLCB1, SNX6, MAB21L1, GCNT2, ONECUT2, CNN1, FLRT3, DDX6, PRDM16,
CCNJ, M6PR, SUN1, FZD6, SLC38A2, CNR1, AUTS2, AKAP3, CELSR1, NSG1, USP31, SACS, TMED5, LCOR, LARGE1, PAX3, SNN, ARK2N, MTMR3, TBC1D14, KPNB1, ECE1, THUMPD3, AGO1, ATXN1L,
GATAD2B, SLC7A11, SLC9A8, PHACTR4, SMARCAD1, RBM23, SLC24A2, HEXIM1, HMCN1, RAD23B, FAM107B, GRB10, AKAP1, CACUL1, LMO4, PAXBP1, CCDC120, PLXNA2, SMARCA4, ARAF, ZNF516, ARHGAP29, TMEM63B, DLC1, ABHD17C,
CLIP1, WNT2, IGF2BP1, PMP22, MAP3K11, MTF1, TIGAR, KANK2, PPP1R12A, GON4L, UBE2Q1, EPHA10, USP37, TSPAN6, B3GNT1, MMP2, ZBTB42, MGAT4B, ZNF329, SRRM1, TLN2, TBC1D8, OSTM1, VEGFA, CSNK1G1,
SULF1, KLHL29, MINK1, FZD4, FXR1, FBXO9, PRTG, TRIOBP, BCAM, ETS2, SOX4, LRP4, XYLT1, NCSTN, NPAS2, ZBTB38, CNIH2, ALS2, PDPN, MYRF, XPR1, ARRB2, KLHL5, TENM4, MYEF2,
ARHGEF17, NUFIP2, TSPAN5, STMN4, SESN2, GIT1, ARHGAP19, SYNGAP1, PLXND1, HAPLN1, HCN4, TMEM123, POU3F4, MBNL3, RASSF2, SRGAP3, NECTIN2, HOXB6, PDE4D, WDR44, DDR1, AKAP11, ANKRD12, KPNA4, TOM1L2,
ZBTB44, TMOD2, NRP1, C3orf70, DESI1, ZNF776, SLC35E4, ZNF710, TNFSF13, ZNF579, SERBP1, BCL7A, NECTIN1, SETD6, ETS1, BEND3, PCDH17, GPRC5A, ARID2, MICAL3, SH3KBP1, PBRM1, ADAMTS5, ITGA3, PNPLA6,
MYO5A, NFYA, GAS7, PAK4, NAA40, ACVR2A, TAF9B, PTPN14, FBXO33, TNFSF12-TNFSF13, MAPKAPK2, KDM1B, MEF2D, CPEB4, CDCA7L, SLC35E1, CCDC88C, RIMS1, FBXL20, BTBD9, TTC9, PXN, PALS1, RUNX3, SNTB1,
ZSWIM4, IKBKB, BTBD3, CBX5, MFSD6, UBN2, ZNF512B, ERBB4, PEAK1, PRR3, LIN7C, PAN3, SNPH, SLF2, RLIM, USP46, PLEKHH1, STAMBP, TMEM135, SLC25A23, PARVA, CREBRF, ANK3, TAOK1, PURA,
MLLT6, ACVR1B, HIC2, KLHL18, IGDCC3, KLHL6, YPEL1, LARP4, INO80D, PPP1R9A, PDE5A, ARHGEF12, KLF12, BAZ2A, SRSF1, ATXN3, TNNI1, UCHL5, TMEM178B, ELAPOR2, ANKRD13C, RUNX1T1, PI15, MRTFB

Gene set: hsa-miR-1825
microRNA 1825. microRNAs (miRNAs) are short (20-24 nt) non-coding RNAs that are involved in post-transcriptional regulation of gene expression in multicellular organisms by affecting both the stability and translation of mRNAs. miRNAs are transcribed by RNA polymerase II as part of capped and polyadenylated primary transcripts (pri-miRNAs) that can be either protein-coding or non-coding. The primary transcript is cleaved by the Drosha ribonuclease III enzyme to produce an approximately 70-nt stem-loop precursor miRNA (pre-miRNA), which is further cleaved by the cytoplasmic Dicer ribonuclease to generate the mature miRNA and antisense miRNA star (miRNA*) products. The mature miRNA is incorporated into a RNA-induced silencing complex (RISC), which recognizes target mRNAs through imperfect base pairing with the miRNA and most commonly results in translational inhibition or destabilization of the target mRNA. The RefSeq represents the predicted microRNA stem-loop. [provided by RefSeq, Sep 2009] (NCBI Entrez Gene Database, 100302183)
Link: http://www.targetscan.org/cgi-bin/targetscan/vert_70/targetscan.cgi?mirg=hsa-miR-1825
